Organism: Homo sapiens
Source: Harmonizome dataset Klijn et al., Nat. Biotechnol., 2015 Cell Line Gene Expression Profiles
Set type: cell line
Association: gene-cell line associations by differential expression of gene across cell lines
Measurement: gene expression by RNA-seq

High expression (1462):
FIS1, UBL5, RGS10, CNPY2, NDUFA13, MXD3, PRELID1, NABP2, NDUFB7, NDUFA2, NDUFA1, ATP5MK, HINT1, COX7C, TMEM205, SPC24, UQCC1, MYL6, UBA52, FDX2, COX7A2, MYL6B, COX5B, ARF5, COX7B,
ROMO1, RFXANK, HIGD2A, PRKCI, SLC33A2, DLGAP3, COX6B1, EDEM2, CWF19L1, RPL8, NOP16, IFT22, RPS14, TBCB, AHCY, GET3, CRTC1, ATP5MG, RABGGTB, PEX16, FBXO44, NDUFB8, MEA1, C19orf53, RPS16,
RPS23, ERGIC3, PPP1R16A, FBXO2, TMEM256, GRAMD2B, ATP5ME, SMKR1, PLPP3, BORCS8, METTL23, PRKCSH, GADD45GIP1, USE1, CLN5, IFT52, NDUFB11, COXFA4, NDUFB6, ZNF16, NAA38, RPL35A, TSSK6, ZNF346, FKBP8,
BST2, DPCD, POLR2I, LAMTOR4, NDUFB2, UQCRQ, TMEM258, NDUFS3, TEN1, TRPC4AP, ATP5MF, ATP5F1B, UXT, CYC1, MRPL43, ATP5F1C, RPS27A, RPS21, S100A13, ADCK2, TRIR, PCBD2, ECSIT, RPS13, BIRC5,
PRDX6, ATP5IF1, MECR, C8orf82, ODAD3, COMTD1, LSM4, ARL3, PSENEN, UROS, DELE1, LOC100506469, NDUFAF8, STX10, RPSA, UXT-AS1, COPE, RPS24, HACL2, RNASEH2A, YIF1B, SELENOH, COMMD6, NFS1, CPNE1,
TUBA8, PFDN4, COMMD5, TMEM147, MIR611, TRMT112, FBXW9, TEN1-CDK3, WDR83OS, KCTD1, THAP8, SNAPIN, RAB4A, LOC124685, SMIM12, MRPS16, CSKMT, DYNLL1, APOO, WDR83, MED18, RNF41, WTIP, VDAC2, TMED1,
IGFBP2, COX14, SELENOP, ZNF599, UBL7, ALKBH7, RPS8, ARMCX6, MRPL23, ELOF1, ZNF250, NDUFS4, EIF3K, CUTA, KHDC1, ECHS1, LSM2, SLC17A5, CCDC146, ATP5MF-PTCD1, ERI3, YIPF2, ATP5PD, ZNF585A, ALKBH6,
CDK5, UBTD1, OSBPL11, LAMTOR5, NR2C2AP, ANAPC16, PDE6B, PHACTR4, SNHG11, CSPG5, C19orf33, CCDC152, BABAM1, UIMC1, MRPS12, TPRKB, ATP6V1F, EIF6, PIGU, MRPL12, KXD1, ZNF672, DDX49, CKS2, EIF3G,
TMED10P1, ANAPC11, MRPL34, NDUFB5, COL9A2, RPS10, PRKAG1, KBTBD4, TSLIG3C, ANAPC15, BAD, REX1BD, POLR2G, SMIM7, SPHAR, RNF5, LAGE3, IFT25, SLC25A5, TGIF2, SNHG19, NDUFB1, BAK1, RPL27A, VPS28,
ARL16, TRPT1, DYNLRB1, BOLA3, CHCHD1, ATG4D, SPON1, LSM8, DNAJC19, PRDX3, TSPAN17, SNHG4, KLHL35, POLR2L, C5orf24, DTWD2, ABHD11, TMEM42, TFB2M, MVB12A, TMEM223, ECE2, RPL37, PIN1, DXO,
ZCCHC17, LMAN2, RPS10-NUDT3, FAU, RPL41, GLRX3, MRPS7, MRPL33, RPS29, S100A1, RPP14, CCDC6, HSD17B10, TIMM10, MRPL20, ZNF670-ZNF695, SKP1, C1orf122, IFITM3, BMPR1A, AFAP1L2, UQCR11, PGS1, ATP5F1E, RAB24,
ZNF148, ASF1B, NDUFAB1, VPS37D, LMBR1, PTTG1, PFDN6, PSRC1, MEIS1, SLIRP, RNF181, SLC25A5-AS1, LRTOMT, POLR3A, RAB11FIP2, PRDX5, ZNF252P, TRAPPC3, PFDN5, MRPL11, WDR13, NDUFA5, TGIF2-RAB5IF, MRPL4, RALY,
SLMO2-ATP5E, MGC72080, AQP6, CRYBB2P1, RNF144B, ZNF251, TXNDC15, ACBD7, PDHA1, TMEM106C, TMEM234, MRPS15, UMPS, KIAA1191, FBXL15, UQCC2, S100A5, SLC35H1, ZFTRAF1, MRPL2, DNPH1, SMARCD3, PSTK, BNIP1, MAD2L1,
MIR4709, NSUN5P2, KLHDC9, RAB5IF, RAB13, MCTS1, IMMP1L, ALKBH2, NDUFS5, PDRG1, COMMD7, FIBP, NEDD9, MIX23, FABP3, VCF2, ZNF875, SDHAF1, PPP1R35, RPP30, UQCRFS1, CAMLG, QTRT1, GPR162, ZNF32,
EIF3M, TCEAL9, GPX4, MT1F, HARS2, NUDT14, RAPGEF3, ZNF529, TIMM8B, NUDT16L1, NR2F6, EXOSC1, POLR2H, UROD, ZNF564, MGST3, NDRG3, CISD1, PPIH, ZNF177, NHP2, PSMA5, CHMP4B, DEGS1, CENPL,
NTPCR, SNORD77, PKNOX1, TMED9, SCAND1, CEND1, ECI1, NICOL1, TIMM29, NDUFA11, SDHC, COX8A, SNORD1C, PRPSAP1, TMEM14B, NDUFC1, NFKBID, OCEL1, ARV1, PBX4, RPS18, LOC100508408, DPM1, NDUFB2-AS1, EEF1A1,
GUK1, CFAP36, ATP5MC3, PEF1, PDCD5, ARMC6, TMEM161B-DT, C11ORF48, NAXE, NPHP1, TTC33, PRR7, TMEM120A, PRDX2, ZDHHC16, HIKESHI, RPP21, PRR34-AS1, POLL, C10orf95-AS1, ATP5MC1, ATP5MJ, CDR2L, MCU, TMA7,
CUEDC2, ATPAF1, MRPS22, ATP5PO, BOC, CLIP3, MEST, ZNF559-ZNF177, DDX50, ABHD8, SDHB, SS18L2, TEX30, ESYT1, COX5A, RPS12, LOC93622, HPS6, ZNF252P-AS1, MZT2B, TMEM139, UPF3A, POP7, CTSF, PTPMT1,
MCRIP2, PRADC1, ZNF627, MCUB, BICDL3P, ZNF561, EIF1B, DANCR, KLHL26, NPC2, POLR2J, ZNHIT1, SNAP47, NUDT22, PTRHD1, ANXA11, PSMB3, MOCS2, CMC4, UBE2C, PSMD8, YBEY, COPS9, FAM162A, RPL31,
ACTR3B, EIF3I, CHCHD5, TMOD1, THNSL1, KLC4, ARL2, RPA2, BLOC1S1, ZNF625-ZNF20, IPO5P1, IQCC, BLOC1S1-RDH5, BCAT1, TOMM6, GGT7, DDX41, ING1, ZDHHC13, DNAJB13, RPL14, IGFLR1, WDR91, LRRC73, FH,
SNX4, SPATA2, MRPL55, LRRC27, NUTM2A-AS1, UBE2H, MRPL47, SUGP1, ITGB3BP, CSTPP1, MRPL22, ZNF791, WHR1, FGF18, MRPL3, ZNF461, NDUFB9, CCDC124, ZNF558, DNAJC4, PLCD3, ARMC10, MRPS21, SSBP1, MAF1,
MIR1282, PPIF, CS, CCNE1, THEMIS2, CAPZA2, VAMP4, NXT1, TRIM52-AS1, TXNDC17, TOMM5, KLHL27, GAPDHS, LSM10, C8orf33, RPL18A, TMEM14C, SSBP3, LOC100652758, SNORD58B, CFB, PCBD1, OXLD1, GSTK1, ZNF844,
RNF32-DT, BOLA2, TAF10, PIERCE1, FMC1, RPS25, COPG2, NDUFA12, SNRPE, CALR, IER3IP1, RPLP2, BCAM, NSUN4, DCTN3, BCL7C, MECOM, NECAB3, POLR1C, BAIAP2, DHPS, PTGS1, MED31, MDH1B, ALDH7A1,
ATP6V0B, AKAP19, TM2D1, NUDCD2, HEXIM2, RAB11FIP4, ATG101, ZNF565, MRI1, CREB3, UBAC2, ADPRS, ATP13A1, TMEM161A, ESRRA, CARS2, SSR4, RITA1, CMC1, TYSND1, RASSF7, SIVA1, SNORD44, KAZALD1, OSCP1,
UQCC5, FAM32A, ZBTB22, AIF1L, MAGED2, COX7A2L, SPINT2, PPIL1, DNASE2, AKR1B1, TAF9B, LHPP, SNHG3, NPM3, MED29, LRIG1, LPIN3, SLC39A4, ZNF695, RPL10A, CCDC73, SYS1, NENF, ZNF7, NDUFC2-KCTD14,
LIN37, PQBP1, SYCE2, ATP5PB, SYNGR3, CD47, PET100, LOC148413, ZNF503, BEX3, IFITM1, ACOT8, KEAP1, ZNF20, ZNF669, ATP6V1B1, NCOA6, EID2, FBXL12, USF2, B9D1, CDKN2C, DPM3, LOC100506023, PRAF2,
ASCC1, LRRC41, BACC1, SUCLG1, ZNF266, UQCC3, SNRPG, AURKAIP1, GPT, ZNF383, NTN1, ACYP2, SNHG12, RSPO1, SNORA61, MIR497HG, ZNF239, CKLF-CMTM1, PPAN, TMEM9, SLC50A1, COX6A1, FAM241B, CDC20, RASAL1,
SNHG29, MTCH2, SNHG8, ACADSB, NDUFC2, GSDMD, NDUFS6, ATP5MC2, REEP2, GHITM, LOC100289098, PSMG3, RCC1, BLOC1S4, WDR45, MBLAC2, SIRT2, WDR48, WLS, FAM24B-CUZD1, FAM229B, DRC12, CKLF, DBN1, ZNF566,
DMAC1, ZFP30, MED8, RPL22, OSER1, ZNF846, GLDC, APH1A, SNHG17, LIN9, SNHG20, TRAPPC5, PSME1, ICAM5, KAZN, MLF1, TMEM18, ZC3H10, COPS6, SRP19, DMAP1, SNRPC, GNG5, NSMCE4A, PXMP2,
EXOSC4, ZFYVE27, UBE2B, SNORD49B, SRGAP3, LMOD1, ZMYM6, RHEB, FUNDC2, CORT, MICOS10, NUP85, GSTO1, LOC642361, TOMM22, MRPL49, MXD4, ZMIZ1, STOML2, MAGOH, ZNF100, METTL2B, CYREN, ARL2-SNX15, RCN2,
GINS1, COX4I1, CCNQ, JTB, PDHB, AKR7A2, ZFP14, SLC25A38, EEF1AKMT2, SEC24B-AS1, TRIM39-RPP21, GDF1, FBXL3, CCDC167, HOMER3, TIMM50, COX20, SNORD47, PTS, SMIM26, FARP1, STON2, RDM1, ELOVL1, MRPL14,
RNASEH1-DT, RBM3, SIMC1, DNAJB12, EID2B, RBX1, CNIH4, SUPT5H, SMIM30, TRIP6, EEF1G, LOC100130093, KRI1, TBCC, MORN4, NAA20, TMEM160, FAM151A, WDR55, ZNF593, RAB30-DT, MEAF6, GALK1, ZNF709, RRAGB,
EFNA4, SRA1, PCCB, ASPSCR1, PPAN-P2RY11, DHX35, MOSPD3, PLPPR2, CATSPERE, BRME1, MRPS18C, ADSS2, MRPL45, TIMM23, MRPL30, COMMD3, COA5, CRADD, PKN1, SUMO2, CERS1, RAC3, CUL7, SDHD, TSTD1,
ATP6AP2, SAMHD1, NEDD8-MDP1, GSS, NDUFS7, TMBIM4, TMEM38A, DPH5, HINT2, ENO4, CDC25C, LOC100506354, MXRA7, NCAPH, PLTP, BTNL9, RPS20, WASL, PPP1R8, KCTD12, THBS3, L3MBTL1, MED7, TMEM35B, SNORD95,
PFDN1, MAP3K15, SLC25A29, TMCO6, SERF2, NELFE, SERP1, SLC25A14, KCTD7, PALM, CASC2, ZNF714, ZNF496, MICU1, COA4, SHISA4, SFXN2, CAPNS1, ZMYM4, SAMD8, KLHDC3, LOC100506639, MRPS5, SUSD2, S100A4,
DESI2, MED21, NEDD8, UBE2V1, MMACHC, ZNF14, PUF60, TCAIM, GAS5, PAF1, DCUN1D2, ERH, KLHL13, ARB2A, RASGRP4, SUPV3L1, UNC50, MTG2, PRR34, NDUFS8, MARCHF5, ZMYND12, POMGNT1, NMU, GPR137,
GSTO2, MTFR1L, MED20, ALKBH4, RNASEH2C, PDZD11, TIMM17B, PEDS1-UBE2V1, AAR2, FAHD2A, GPANK1, ANKS6, YJEFN3, SMNDC1, NDUFA7, MFGE8, ARHGAP39, ZNF527, SNORA32, JMJD4, PIK3R2, THUMPD3-AS1, ZBTB9, MTCP1, KANSL3,
FLYWCH2, SCCPDH, MIR762, RBMXL1, MRPL53, SLC25A10, RPL17, LINC00339, PMPCB, RPL26, NBPF3, LMO4, NOL4L, GIPC1, KIFC2, IMMP2L, UFC1, RPL34, ABHD12, LYRM4, UQCR10, PAX8, KAT6B, MEIOB, SKA1,
BET1, AIFM1, CEP41, NT5C, BIN1, TXNL4A, ZNF763, COX6C, ZNF93, PEX14, RPS15A, RPP25L, EBP, OST4, PRMT6, PRDX4, LOC284023, MAPK8IP1, RBM12, DYNLT4, GAS5-AS1, KLHDC10, SNORD78, TCTN3, RNF114,
SNORD38B, ZNF607, RPL39, COMMD10, CDK3, LOC220729, SNORA57, ZNF85, SLC12A5, CTXN1, DUSP11, RPS2, CD81, YAF2, HNRNPU, EMID1, PSMB4, LYSMD3, WDR5B, CAMTA1, ZNF425, SPIN2B, SLC25A19, RWDD3, EXOC7,
BORCS8-MEF2B, SLC4A9, LOC100505991, CATSPER3, NUAK2, GNB2, ISOC2, SNX17, SNX21, POGLUT2, CETN2, MPC1, PARK7, TXNDC12, KCNE2, CACNA1G, AMMECR1L, SLC4A11, NRBP2, ZNF726, SFT2D3, SNRPD2, LOC100291105, RPL9, RABAC1,
SNX24, ITPA, MRPS33, ZFYVE9, ASS1, DYNC2I1, LOC100506302, RAB3D, SNORD76, GPX1, SNORD79, TXNL1, STMP1, RPL17-C18orf32, PSAP, ABCC4, ZFR2, DNAJB1, RBM7, LSM14B, FASTK, MCRS1, ICAM3, CTAGE7P, RPL23,
ZNF493, TIMM10B, DDAH2, SMARCC2, HMG20A, CRIP2, SMUG1, PSMG4, AGTRAP, GRAMD1A, FOXH1, LRFN1, MAGT1, PPP2R5D, CCDC13, SNORA69, BDH1, NSMCE2, MYCBP, POP4, ZNF440, GJA9-MYCBP, DPH2, FARSA, LOC283038,
ZNF260, TTC23L, PLCE1, ZNF511, ZNF431, CBX8, PPA1, GTF2IRD1, NELFCD, VPS52, LOC646471, HCST, EEF1D, SDHAF2, EPOR, TMEM167B, TPM2, ZNF101, TIAL1, PSMA7, AGBL3, KCTD14, CENPW, SNORD80, ABCA11P,
ZNF585B, ZACN, SAYSD1, RPL21, DDOST, MIER1, SND1, ACOT11, ALDH18A1, LOC100506922, ACBD6, ARMC7, RPL30, EIF2S2, CRLF1, SEM1, SNHG16, FBXO34, TMEM231, CYB561D2, CARM1, BORCS7, RAB34, SNORD25, CWC15,
C10orf95, AGBL5, AIRIM, ETV2, TIMELESS, TTC17, SLC25A27, HILPDA, COQ10A, ZNF700, CHCHD6, STOX1, GNPDA1, TTC9C, HSPA14, PGLS, JMJD6, HDAC3, SNHG32, DCXR, TTLL9, LOC653160, DISP1, EEF1E1, HCG25,
FLJ37035, TECR, BUB3, DHDH, CEP89, NACA, CD151, UBE2D1, LOC153684, PPP2R2D, RBM38, NSUN5, SPIN2A, AP4M1, MRPS18A, RBM42, ZNF430, AP3S1, RNPC3, SRPK2, ZNF2, SLC39A14, ZSCAN30, ZNF738, C1D,
POLR2F, RBIS, ULK4, ZBTB8A, CASKIN2, MSLN, ZNF581, DCDC2B, MPV17L2, ING4, HDAC8, SLC25A6, L1CAM, SLC35F5, RPS5, SYDE1, PLEKHA1, MRPL41, JUND, POMGNT2, TMEM14A, LRRC14, ZNF567, PDCD6, CC2D1A,
PIN4, RPS26, RESF1, DMKN, TEKT4P2, SACK1D, TMEM254, CSTF1, GORASP1, RPS19, PKIG, PAOX, TMEM183A, NDUFB3, ANKRD16, ZC3HC1, MRPL54, CAPS, CHCHD10, TMEM80, PPOX, MMP24, TAF12, BOLA3-DT, HOOK2,
INO80B-WBP1, SLC29A3, REEP1, MRPL17, ING3, LOC100507316, REST, DLD, MRFAP1L1, FCHSD1, MRPS14, PLEKHG2, AIP, FAM13B, RPS9, STK4-DT, AK2, GMIP, C2orf15, NDUFA6, SNX7, DHFR, SNIP1, ANXA2R, LSM7,
ITGAE, NDUFA3, RANGRF, MAN2B1, CA5B, SRI, RPL36A, LOC100287042, TAF13, KRTCAP2, CREG1, ATP5F1EP2, CELSR2, ZNF684, YEATS4, SSU72, MIR4800, TUBB1, PPIE, ZNF653, RPS4X, HIP1, TM7SF2, STEEP1, C3,
AP1S1, BANF1, MACROD2, SMPDL3B, LETMD1, TMEM8B, MAP3K8, LOC100130027, TMEM140, NFKBIL1, MAK, CENPS-CORT, SYNGR2, MAD2L2, LINC01140, ATP5PF, MDP1, IL17RD, LINC00663, P2RY11, RBM39, ZNF317, FAM174A, AAAS, LOC100506730,
MIR4426, GDPD5, MRPL13, KIF2C, CBS, ORC6, MRS2, MTMR12, HIGD1A, LOC648987, DDX46, NRBP1, SLC48A1, EMD, TSEN54, RPS11, MAT2B, LBH, SEC61B, CREM, MCCC1, ARL15, MSH3, MTFP1, RBKS,
GPR180, GLUD2, SEPHS1, MRGBP, GCDH, KCNH3, MAU2, TRIM38, CRIPT, DLG5-AS1, CKS1B, LSM3, PRPF6, SNHG7, SNORA70, TMEM59L, RPP38-DT, TNFSF4, TRMT1, ZNRD2, CLTA, TM9SF2, LOC100130987, ZCRB1, FANCG,
NRAV, NUTF2, PDSS1, ANKRD10, ELP5, LOC653712, TBL2, DSN1, TIMM8A, BUD23, YJU2B, LZTFL1, CMTM6, PPCS, CDKN1C, ELL, AUNIP, RPP40, LOC100506282, RAB20, NSUN5P1, C1R, SSR2, SNURF, WBP1,
FKBPL, ZNF439, IQGAP2, MTLN, KIFC1, STX5, GPD1L, DUSP28, RPS27, VPS26A, ASB13, SNRPN, BRD8, TSPAN6, PGBD2, CCDC112, PSMD10, ZKSCAN8P1, BSCL2, DNAJC24, RAD1, NFYA, ZNF674-AS1, SPAG8, ASIP,
PHF1, SEC22B, GPX3, ZHX2, NCDN, SLC25A35, COA6, ZFAND2A, MAP7D2, ERMAP, NDUFAF5, ZNF232, LOC100653137, RPL10, SPRY1, BCAS4, SAR1A, CDC37, SERF2-C15ORF63, CRIP1, SPHK2, ZC3H12B, LYRM7, ASB8, BTF3L4,
TEDC1, RPL32, ZFPL1, RPL5, DLL3, C2orf76, ST7-AS1, ARFIP2, MMRN2, NOS1AP, MIR1915HG, ACSS2, GSTM3, ITCH, SNRPF, PSMC3, STAG3L3, EXOC4, CDH23, ACADM, PMF1, TMEM161B, SAMTOR, SLA2, GCAT,
MRPL21, PAIP1, ZNF254, CASTOR3P, ZNF248, WDR46, HCCS, NPRL2, GLMP, RILP, TESK2, MORN2

Low expression (163):
ULK3, CSK, SCAMP2, PLCD4, HDAC10, AKAP11, AK1, TMEM184C, BCL2L13, DCPH1, SRBD1, UQCRHL, ABHD3, ZNF23, TMEM88, VPS13C, FRYL, LRSAM1, ZNF805, ZNF460, SNORA5B, ATP2A2, MAPK12, SETD7, ZNF154,
SCAF4, LMBRD1, MT-ND6, GPBP1, BECN1, PRDM10, HELZ, PAPLN, LRRC75B, FNDC3A, CYP3A5, SLC9A1, GALK2, SRPRA, UTP14C, CCDC122, FYRD1, GAN, TEP1, QSOX2, TBC1D24, CLEC4A, MT-ND5, SEC16A, TAOK3,
LOC389831, ZNF17, LACC1, UBE3B, UCN, USPL1, WDFY2, LOC100507412, SBNO1, BIRC6, UBR1, SNX13, N4BP2L2-IT2, CCDC154, CACNA1I, OSBPL8, SMC5, PHF19, TAS2R19, USP32, SLC7A1, MARCHF7, ALG11, MORC3, LNPK,
PSMD9, MORC2-AS1, TULP4, VCPIP1, SETD9, COG1, PHKB, ZNF587B, TTLL4, DIS3, DICER1, KPNA3, ZNF586, ETAA1, CCM2, SNORA50A, NFRKB, GTF2F2, ERCC4, SPAG9, SETD1B, SMIM15, DGKD, ERCC8, WBP4,
GSPT1, ZFYVE26, CNTD1, NFE2L1, POLR1HASP, MAPK6, PIBF1, NECAP1, IPO11, BRCA2, ACRV1, INO80D, DAGLB, HSP90AA4P, USF3, PDS5B, N4BP2L2, KIRREL3, TCN2, METAP1D, MIR4720, MORC2, MIR1909, ATXN2L, PDPK1,
MED6, DHRS7, LHB, CPSF2, RBM19, PTPN11, ATP6V1E1, WNK4, FBRS, KIF2A, MT-TE, EHMT1, USP7, GPATCH2L, KAT7, FAM234B, TMEM121B, ACLY, NPIPA1, SCAMP4, DENND4A, PRMT9, TMEM131, DYNC1I2, ZNF516,
LRRC70, LOC100506321, NUP188, ZNF592, MYD88, PRDM1, SP2, GRK3, PROSER1, VPS13A, RREB1, DYNLL2, SUPT6H

Gene list: OVSAHO
Human ovarian carcinoma cell line from serous papillary adenocarcinoma. (BRENDA Tissue and Enzyme Source Ontology, BTO_0003502)
